Organism: Homo sapiens
Source: Enrichr library PFOCR Pathways 2023
Set type: genes read from a pathway figure of a published paper
Resource: https://pfocr.wikipathways.org/

Genes (155):
TLE1, TEAD2, ZNRF3, SMURF2, AKT1, MED19, PAK1, CHUK, AHR, DKK1, TRRAP, NRAS, LEF1, FZD8, GSK3B, MED23, MED20, PSMD2, GNG12, MED29, SKIC2, FYN, CCT7, RELA, HELZ2,
WLS, SNX3, AHRR, RGS6, ARNT2, MED17, RGS9, LEO1, GNB4, SOST, MED31, FRAT2, FZD6, KLHL12, NFATC2, PSMD10, RSPO3, PFDN2, WNT6, GBA1, WNT3A, WNT3, PSMD1, HRAS, PORCN,
NFYC, PLCG2, SRY, PSMD7, LYN, NPAS2, MED13L, NFYB, CREBBP, SYK, GNAI1, FZD2, CCNC, MED13, GNAZ, TEAD1, ESRRA, HADH, TBCE, UBC, PPARD, GNG11, SOX2, PYGO1, MED21,
UBB, PSMB1, TLE5, TERT, RSPO1, LGR4, IKBKB, GNG10, UBE2N, GNB2, KRAS, KIF13A, NCOA2, CDK19, MTF1, SFRP2, NFYA, NCOA6, WNT1, WNT2, SOX6, DKK4, CBY1, ASH2L, SP1,
CCS, ARL2, TAB1, CTBP2, GNG2, WIF1, CUL1, H2AZ1, RORA, GNG4, XPO1, TCP1, BTRC, RAF1, TUBB, SKP1, PSMD3, MED8, APC, RNF146, CPT1A, MED22, GNG7, VPS26A, PSMC3,
CCT4, TLE2, DVL3, USP8, SRC, MED16, HDAC3, TNKS, YWHAZ, PPARA, SOX13, LONP2, SOX3, LRP5, PSMD6, HADHA, MED12, ARNT, GNGT2, RGS11, TBCC, RYK, RGS7, GNB1, PAK2,
TAB3, CUL3, MED28, FZD4, SOX4

Gene list: PMC6883365 F1
Study: PMC6883365
